# Kidney failure acute

Organism: Homo sapiens
Source: miEAA, MNDR precursor

microRNAs (406):
hsa-mir-448, hsa-mir-4257, hsa-mir-564, hsa-mir-629, hsa-mir-186, hsa-mir-612, hsa-mir-668, hsa-mir-369, hsa-mir-498, hsa-mir-1297, hsa-mir-150, hsa-mir-371a, hsa-mir-642b, hsa-mir-422a, hsa-mir-493, hsa-mir-3940, hsa-mir-766, hsa-mir-584, hsa-mir-22, hsa-mir-99b, hsa-mir-323a, hsa-mir-611, hsa-mir-363, hsa-mir-1228, hsa-mir-595,
hsa-mir-362, hsa-mir-302e, hsa-mir-145, hsa-mir-302f, hsa-mir-675, hsa-mir-130a, hsa-mir-130b, hsa-mir-1229, hsa-mir-637, hsa-mir-373, hsa-mir-520a, hsa-mir-195, hsa-mir-378f, hsa-mir-646, hsa-mir-3163, hsa-mir-1207, hsa-mir-1290, hsa-mir-30a, hsa-mir-126, hsa-mir-499a, hsa-mir-519d, hsa-mir-577, hsa-mir-424, hsa-mir-298, hsa-mir-147a,
hsa-mir-504, hsa-mir-455, hsa-mir-154, hsa-mir-378a, hsa-mir-593, hsa-mir-527, hsa-mir-451b, hsa-mir-758, hsa-mir-151a, hsa-mir-132, hsa-mir-625, hsa-mir-922, hsa-mir-139, hsa-mir-1181, hsa-mir-519c, hsa-mir-545, hsa-mir-1827, hsa-mir-134, hsa-mir-511, hsa-mir-505, hsa-mir-376b, hsa-mir-569, hsa-mir-151b, hsa-mir-632, hsa-mir-370,
hsa-mir-32, hsa-mir-1245b, hsa-mir-542, hsa-mir-655, hsa-mir-10b, hsa-mir-208b, hsa-mir-659, hsa-mir-1258, hsa-mir-93, hsa-mir-3148, hsa-mir-508, hsa-mir-628, hsa-mir-488, hsa-mir-221, hsa-mir-450b, hsa-mir-544a, hsa-mir-25, hsa-mir-619, hsa-mir-525, hsa-mir-617, hsa-mir-425, hsa-mir-146b, hsa-mir-503, hsa-mir-18b, hsa-mir-421,
hsa-mir-17, hsa-mir-520b, hsa-mir-548b, hsa-mir-630, hsa-mir-1234, hsa-mir-383, hsa-mir-1303, hsa-mir-603, hsa-mir-671, hsa-mir-499b, hsa-mir-638, hsa-mir-33a, hsa-mir-155, hsa-mir-1236, hsa-mir-767, hsa-mir-487a, hsa-mir-10a, hsa-mir-938, hsa-mir-214, hsa-mir-523, hsa-mir-27b, hsa-mir-379, hsa-mir-544b, hsa-mir-148b, hsa-mir-497,
hsa-mir-1249, hsa-mir-143, hsa-mir-146a, hsa-mir-147b, hsa-mir-575, hsa-mir-181a-2, hsa-mir-1305, hsa-mir-185, hsa-mir-517c, hsa-mir-345, hsa-mir-27a, hsa-mir-296, hsa-mir-382, hsa-mir-342, hsa-mir-96, hsa-mir-133b, hsa-mir-598, hsa-mir-122, hsa-mir-196b, hsa-mir-217, hsa-mir-589, hsa-mir-431, hsa-mir-106b, hsa-mir-23a, hsa-mir-92b,
hsa-mir-378e, hsa-mir-874, hsa-mir-610, hsa-mir-190b, hsa-mir-95, hsa-mir-215, hsa-mir-718, hsa-mir-1183, hsa-mir-15a, hsa-mir-591, hsa-mir-384, hsa-mir-744, hsa-mir-520f, hsa-mir-376c, hsa-mir-518f, hsa-mir-567, hsa-mir-338, hsa-mir-1246, hsa-mir-3186, hsa-mir-365a, hsa-mir-596, hsa-mir-197, hsa-mir-193a, hsa-mir-99a, hsa-mir-513b,
hsa-mir-449b, hsa-mir-142, hsa-mir-191, hsa-mir-1227, hsa-mir-663b, hsa-mir-324, hsa-mir-510, hsa-mir-449c, hsa-mir-200b, hsa-mir-1299, hsa-mir-1296, hsa-mir-519b, hsa-mir-524, hsa-mir-216b, hsa-let-7i, hsa-mir-1266, hsa-mir-148a, hsa-mir-423, hsa-mir-192, hsa-mir-149, hsa-mir-205, hsa-mir-513c, hsa-mir-1471, hsa-mir-615, hsa-mir-599,
hsa-mir-34b, hsa-mir-452, hsa-mir-944, hsa-let-7d, hsa-mir-190a, hsa-mir-1260a, hsa-mir-769, hsa-mir-222, hsa-mir-409, hsa-mir-346, hsa-mir-365b, hsa-mir-1180, hsa-mir-570, hsa-mir-202, hsa-mir-1247, hsa-mir-378i, hsa-mir-583, hsa-mir-28, hsa-mir-20b, hsa-mir-662, hsa-mir-520c, hsa-mir-518b, hsa-mir-361, hsa-mir-517a, hsa-mir-518e,
hsa-mir-933, hsa-mir-188, hsa-mir-590, hsa-mir-432, hsa-mir-30b, hsa-mir-492, hsa-mir-106a, hsa-mir-520e, hsa-mir-429, hsa-mir-375, hsa-mir-614, hsa-mir-526b, hsa-mir-633, hsa-mir-621, hsa-mir-548c, hsa-mir-449a, hsa-mir-935, hsa-mir-885, hsa-mir-199b, hsa-mir-1245a, hsa-mir-663a, hsa-mir-582, hsa-mir-658, hsa-mir-183, hsa-mir-635,
hsa-mir-378h, hsa-mir-640, hsa-mir-30d, hsa-mir-654, hsa-mir-18a, hsa-mir-135b, hsa-mir-302d, hsa-mir-491, hsa-mir-518c, hsa-mir-340, hsa-mir-642a, hsa-mir-187, hsa-mir-500a, hsa-mir-2355, hsa-mir-650, hsa-mir-520h, hsa-mir-451a, hsa-mir-374b, hsa-mir-330, hsa-mir-574, hsa-mir-1322, hsa-mir-484, hsa-mir-519e, hsa-mir-592, hsa-mir-561,
hsa-mir-15b, hsa-mir-216a, hsa-mir-29c, hsa-mir-302c, hsa-let-7e, hsa-mir-1231, hsa-mir-1256, hsa-mir-182, hsa-mir-608, hsa-mir-320a, hsa-mir-489, hsa-mir-1224, hsa-mir-208a, hsa-mir-320e, hsa-mir-21, hsa-mir-1271, hsa-mir-331, hsa-mir-433, hsa-mir-1301, hsa-mir-506, hsa-mir-500b, hsa-mir-1179, hsa-mir-140, hsa-mir-454, hsa-mir-657,
hsa-mir-490, hsa-mir-200a, hsa-mir-367, hsa-mir-1293, hsa-mir-1909, hsa-mir-636, hsa-mir-2110, hsa-mir-144, hsa-mir-3151, hsa-mir-26b, hsa-mir-765, hsa-mir-605, hsa-mir-942, hsa-mir-1275, hsa-mir-377, hsa-let-7g, hsa-mir-1915, hsa-mir-181c, hsa-mir-602, hsa-mir-125a, hsa-mir-302b, hsa-mir-557, hsa-mir-224, hsa-mir-127, hsa-mir-372,
hsa-mir-297, hsa-mir-522, hsa-mir-212, hsa-mir-652, hsa-mir-302a, hsa-mir-616, hsa-mir-136, hsa-mir-410, hsa-mir-34c, hsa-mir-193b, hsa-mir-647, hsa-mir-325, hsa-mir-1273c, hsa-mir-328, hsa-mir-1202, hsa-mir-571, hsa-mir-873, hsa-mir-2861, hsa-mir-502, hsa-mir-181d, hsa-mir-1287, hsa-mir-378g, hsa-mir-300, hsa-mir-337, hsa-mir-339,
hsa-mir-3196, hsa-mir-483, hsa-mir-507, hsa-mir-532, hsa-mir-200c, hsa-mir-485, hsa-mir-1469, hsa-let-7c, hsa-mir-223, hsa-mir-33b, hsa-mir-31, hsa-mir-601, hsa-mir-374a, hsa-mir-326, hsa-mir-19a, hsa-mir-520g, hsa-mir-20a, hsa-mir-495, hsa-mir-301a, hsa-mir-572, hsa-mir-600, hsa-mir-301b, hsa-mir-1286, hsa-mir-299, hsa-mir-648,
hsa-mir-552, hsa-mir-661, hsa-mir-335, hsa-mir-487b, hsa-mir-760, hsa-mir-1323, hsa-mir-29a, hsa-mir-198, hsa-mir-539, hsa-mir-23b, hsa-mir-152, hsa-mir-660, hsa-mir-141, hsa-mir-381, hsa-mir-411, hsa-mir-520d, hsa-mir-627, hsa-mir-622, hsa-mir-708, hsa-mir-30e, hsa-mir-624, hsa-mir-501, hsa-mir-323b, hsa-mir-641, hsa-mir-378c,
hsa-mir-100, hsa-mir-98, hsa-mir-378b, hsa-mir-711, hsa-mir-4306, hsa-mir-551a
